Organism: Homo sapiens
Source: Harmonizome dataset GeneRIF Biological Term Annotations
Set type: biological term
Association: gene-biological term associations from literature-supported statements describing functions of genes
Measurement: association by literature curation

Genes (295):
ACE, ACKR3, ADAM17, ADAM22, ADAR, ADGRB1, AGO2, AIRE, AKR1B1, AKT1, AKT2, ANGPT2, APC, APOC1, APOE, APP, AR, ARF1, ARF6, ARHGAP1, ARHGEF7, AURKB, BACE1, BAP1, BCAR1,
BCL2, BCL2L1, BCL6, BDNF, BEST1, BIN1, BMP7, BRAF, BRD2, BRD4, CA2, CALCOCO2, CALR, CAMP, CAV1, CCL5, CCNE1, CD40LG, CD44, CDK1, CDK2, CDKN2A, CENPE, CFLAR, CHCHD4,
CHL1, CHUK, CNR1, COG8, COL10A1, COL9A1, COMT, CRK, CRLF1, CRP, CSNK2A1, CSNK2B, CTCF, CTNNB1, CXCL8, CXCR5, CYP11B1, CYP11B2, DCC, DCX, DGKA, DOCK1, DPP4, DRD1, E2F1,
E2F3, EBF2, ECT2, EGFR, EGR1, ENPP1, EPHA2, EPX, ERBB2, ERBB3, ERVW-1, ESR1, F10, F2R, FABP7, FAS, FASLG, FCGR2B, FCGR3A, FGF18, FGFR2, FGFR3, FLCN, FOXP3, GALNT2,
GFER, GH1, GLDC, GLI1, GNA13, GRIA2, GSK3B, GSN, H19, H3-3A, HAMP, HBB, HES1, HES5, HIF1A, HIPK2, HMGA1, HMOX1, HOXB13, HPSE, HSPD1, HSPG2, ICOSLG, IFNG, IGF2,
IL10, IL15, IL15RA, IL1B, IL2, IL3, IL4, IL6, INF2, IRF9, ITGA5, ITGB1, ITPR1, IVL, KAT2B, KDR, KIT, KLF4, KMT2A, KRAS, L1CAM, L3MBTL1, LAG3, LAMC2, LDLR,
LEP, LGALS3, LIFR, LRAT, LURAP1, LYN, MAPK1, MAPK11, MAPK14, MAPK3, MAPK8, MAPT, MBD2, MET, MICALL1, MIR155, MIR200A, MIR200B, MIR204, MKI67, MLH1, MMP9, MSTN, MTOR, MYC,
MYO5A, MYO5B, MYO5C, MYOD1, MZF1, NEDD8, NEUROG1, NEUROG2, NEWENTRY, NF1, NFKB1, NLRP3, NME1, NOS2, NOX3, NOX4, NPM1, NPSR1, NRAS, NUP98, OLR1, OPN4, OSM, P2RX7, PADI1,
PARD6A, PAX7, PDF, PDGFB, PECAM1, PER1, PHOX2B, PIK3C2A, PIK3CG, PIN1, PKP2, PLAUR, PPARG, PPARGC1A, PRDM1, PRKCD, PRKCI, PRKDC, PROM1, PTEN, PTGS2, PTK2B, PTK7, PTP4A3, PTPN23,
PVALB, RAB5A, RABGEF1, RAC1, RAC2, RASA1, RELA, RET, RHEB, RHOA, ROCK1, RUNX3, RXRA, S100A9, S1PR1, S1PR3, SDC1, SEC13, SEC23A, SEC24B, SEC31A, SERPINE1, SH3PXD2A, SKP2, SLC29A4,
SLC5A10, SLC6A3, SLC6A4, SMARCA2, SMARCA4, SMARCB1, SNAI1, SNCA, SOD2, SOX9, SP1, SPHK1, SPP1, SQSTM1, STAT1, STAT3, STK11, SUMO3, TAL1, TBK1, TFAM, TFB2M, TFF1, TGFB1, TLR9,
TNC, TNF, TNFRSF11B, TNFRSF19, TNFRSF1A, TNFSF11, TNFSF13, TP53, TRIM50, TRPM7, TSHR, UGT2B7, USP8, VCAM1, VEGFA, VHL, VWF, XBP1, XIAP, ZFP36

Gene set: drive
